DCLK2 (doublecortin like kinase 2)
Homo sapiens, KEA3, STRING library

Content: functional partners from STRING

Associated proteins (868):
A1BG-AS1, ABCG4, ABHD17A, ABLIM1, ACACB, ACCS, ACCSL, ACER2, ACP5, ACSL4, ACSM5, ACTN1, ACTN2, ACTN3, ACTN4, ADAM11, ADCK1, ADCYAP1R1, ADD1, ADD3, ADORA1, AFF4, AHCTF1, AIF1, AIF1L,
AKAP3, AKR1B1, ALDH5A1, AMPH, ANK1, ANK2, ANK3, ANKFY1, ANKRD44, APC2, APLP1, APP, AQP4, AQR, ARCN1, ARF1, ARF3, ARF4, ARF5, ARF6, ARHGAP20, ARHGEF10, ARHGEF10L, ARHGEF25, ARL1,
ARL10, ARL11, ARL13B, ARL14, ARL15, ARL16, ARL17A, ARL17B, ARL3, ARL4A, ARL4C, ARL4D, ARL5A, ARL5B, ARL5C, ARL6, ARL8A, ARL8B, ARL9, ARNT2, ARRDC1, ARRDC2, ARRDC3, ARRDC4, ARRDC5,
ARSG, ARVCF, ASCL1, ASPM, ASTN1, ASTN2, ATAD1, ATF5, ATP13A2, ATP13A3, ATP1A2, ATP1A3, ATP2A1, ATP2A2, ATP2A3, ATP2B2, ATP2B3, ATP2B4, ATP2C1, ATP2C2, ATP6V1A, ATP6V1G2, ATR, ATRN, ATRNL1,
ATXN10, BAALC, BANP, BCAS3, BDNF, BRSK1, BRSK2, BSN, BTBD1, BTBD17, BTBD2, BTBD3, BTBD6, C1QL2, CABP1, CABP2, CABP4, CABP5, CABP7, CACNA1B, CACNA1C, CACNA2D1, CACNB2, CACNG7, CADM4,
CADPS, CADPS2, CALB1, CALB2, CALD1, CALM1, CALM2, CALM3, CALML3, CALML4, CALML5, CALML6, CALN1, CAMK1G, CAMK2A, CAMK2B, CAMKK1, CAMKK2, CAMSAP1, CAMSAP2, CAND1, CAP2, CAT, CCDC85A, CCDC88A,
CDC25A, CDC25B, CDC25C, CDC42, CDC42BPB, CDC7, CDK14, CDK16, CDK5, CDK5R1, CDK5R2, CEBPG, CELF3, CEND1, CEP104, CETN1, CETN2, CETN3, CFL1, CFL2, CHCHD3, CHD5, CHD7, CHD8, CHL1,
CHP1, CHP2, CHST1, CIB1, CIB2, CIB3, CIB4, CKAP5, CLDN23, CLEC2L, CLHC1, CLIP3, CLSTN1, CLSTN2, CLTC, CLTCL1, CLVS2, CLXN, CNOT12, CNRIP1, CNTN2, CNTN4, CNTN5, COQ8A, CORO2B,
COX6A2, CPE, CPLANE2, CPLX1, CPLX2, CRB1, CRB2, CREB1, CRMP1, CRTC2, CRYAB, CSMD1, CSPG5, CTDNEP1, CTDP1, CTDSP1, CTDSP2, CTDSPL, CTDSPL2, CTNNA1, CTNNA2, CTNND1, CTNND2, CUX2, CYB5R2,
DCDC2, DCDC2B, DCLK3, DCX, DGKI, DGKZ, DIRAS1, DIRAS2, DIRAS3, DKK3, DLG1, DLG2, DLG3, DLG4, DMC1, DNAAF4, DNAJC27, DNAJC6, DNER, DNM3, DRC8, DRP2, DSTN, DUS3L, DUSP26,
ECT2L, EEF1G, EFCAB11, EFCAB13, EFCAB3, EFCAB6, EFCAB7, EFCAB8, EFCAB9, EFNB3, EGF, EGFLAM, EHBP1, EHBP1L1, ELOVL2, EML1, EML2, EML5, EML6, EPB41L1, EPHA4, EPHA5, EPHA7, EPHB1, EPN1,
EPN2, EPS15, EPS15L1, EPS8L3, ERAS, ETV1, FAIM2, FASTKD4, FAT3, FBN1, FBP2, FBXL16, FBXL7, FBXO16, FBXO24, FBXW10, FBXW10B, FBXW2, FBXW7, FBXW8, FBXW9, FCGRT, FGF1, FGF14, FIBCD1,
FIGNL1, FLNA, FMN2, FOXG1, FRMD8, FRMPD4, GABRG1, GABRG3, GAD2, GAK, GAP43, GAPDH, GAPDHS, GART, GEM, GFRA1, GIGYF1, GIGYF2, GLRB, GNA12, GNA13, GNAI1, GNAO1, GOLGA4, GPN2,
GPR17, GRIA1, GRIA2, GRIA3, GRIA4, GRIK2, GRIK3, GRIK5, GRIN1, GRM5, GUCA1A, GUCA1B, GUCA1C, GUCY1A2, HAP1, HCN2, HIF1AN, HINFP, HIP1R, HIVEP3, HMCN1, HMCN2, HMGCR, HOMER3, HORMAD1,
HORMAD2, HPCA, HPCAL1, HPCAL4, HRAS, HSD3B1, HSD3B2, HSF1, HSF2, HSF4, HSFX1, HSFX2, HSP90AA1, HSP90AB1, HSPA12A, HYCC1, IMPA2, INO80, IPMK, ISOC1, JAG1, JAG2, JDP2, KCNAB1, KCNAB2,
KCNC1, KCNH1, KCNIP1, KCNIP2, KCNIP3, KCNIP4, KCNJ9, KCNK10, KCNK4, KCTD16, KIAA1549L, KIF1A, KIF3C, KIFC1, KIFC3, KLF11, KLHL1, KRAS, KRT71, LAMA5, LAMC3, LCA5, LHX6, LIAS, LIMK2,
LMNA, LMNB1, LMNB2, LRBA, LRGUK, LRP1B, LRP8, LRRC4B, LRRK1, LRRK2, LY6H, MACO1, MACROD2, MAG, MAGED1, MAGI3, MAP1A, MAP1B, MAP1S, MAP2, MAP2K1, MAP2K2, MAP2K5, MAP6, MAP7,
MAPK1, MAPK10, MAPK11, MAPK12, MAPK13, MAPK14, MAPK15, MAPK1IP1L, MAPK3, MAPK4, MAPK6, MAPK7, MAPK8IP1, MAPK8IP2, MAPK8IP3, MAPKAPK2, MAPRE3, MAPT, MBD5, MBNL3, MEF2A, MEF2B, MEF2C, MEF2D, MEGF8,
METTL8, MPP2, MPP3, MRAS, MT3, MTSS2, MTUS1, MTUS2, MUS81, MYCBP2, MYH10, MYL1, MYL10, MYL11, MYL12A, MYL12B, MYL2, MYL3, MYL4, MYL5, MYL6, MYL6B, MYL7, MYL9, MYO10,
MYO18A, NACAD, NCALD, NCAM1, NCAN, NCAPH2, NCS1, NDEL1, NDRG4, NDST3, NDST4, NDUFA13, NDUFA9, NDUFB10, NENF, NETO1, NFASC, NFIB, NFS1, NGF, NHLRC2, NKAIN2, NLGN1, NLGN2, NNAT,
NOTCH1, NOTCH2, NOTCH2NLA, NOTCH3, NR2F1, NR3C2, NRAS, NRBP1, NRCAM, NRN1, NRXN2, NSF, NTM, NTRK2, NUAK1, NUMA1, NXPH1, NYAP1, OCM, OCM2, OGT, OPCML, OPRPN, PAFAH1B1, PAQR4,
PARP1, PARP2, PBK, PCDHGC5, PDCL2, PDE1A, PDE1C, PDP1, PDP2, PDZD2, PHF21A, PHKB, PHYHIPL, PITRM1, PKP4, PLA2R1, PLK4, PLK5, PLXDC2, PLXNA2, PLXNA3, PLXNA4, PLXNB3, PMP2, PMS2,
PNMA8B, POU3F2, POU3F3, PPEF1, PPEF2, PPFIA2, PPM1A, PPM1B, PPM1G, PPM1H, PPP1CA, PPP1CB, PPP1CC, PPP1R9A, PPP1R9B, PPP2CA, PPP2CB, PPP2R5B, PPP3CA, PPP3CB, PPP3CC, PPP3R1, PPP3R2, PPP4C, PPP5C,
PPP5D1P, PPP6C, PRDX1, PRDX2, PRDX3, PRDX4, PRICKLE2, PRKACB, PRKAG2, PRKAR2A, PRKN, PSD, PSD2, PSD3, PSMC3IP, PSMD3, PTER, PTK7, PTN, PTPRA, PTPRD, PTPRN, PTPRN2, PTTG1, PTTG2,
PVALB, RAB11A, RAB11B, RAB12, RAB14, RAB25, RAB2A, RAB2B, RAB39A, RAB39B, RAB42, RAB4A, RAB4B, RAB6B, RABL2A, RABL2B, RAC1, RAC2, RAC3, RAD1, RAD17, RAD21, RAD21L1, RAD50, RAD51C,
RAD54B, RAD54L, RALA, RALB, RAP1A, RAP1B, RAP2A, RAP2B, RAP2C, RAPGEF2, RASD1, RASD2, RASL10A, RASL10B, RASL11A, RASL11B, RASL12, RASSF1, RBM23, RBM3, RCAN2, RCAN3, RCVRN, RELN, REM1,
REM2, RERE, RERG, RERGL, REST, REXO1, RFX4, RGS4, RGS7, RHBDL3, RHEB, RHEBL1, RHOA, RHOB, RHOBTB1, RHOBTB2, RHOBTB3, RHOC, RHOD, RHOF, RHOG, RHOH, RHOJ, RHOQ, RHOT1,
RHOT2, RHOU, RHOV, RIMBP2, RIOK3, RIT1, RIT2, RND1, RND2, RND3, RNF112, RNF17, RNF41, RP1L1, RPN1, RPN2, RPS6KA2, RPS6KA6, RPTOR, RRAD, RRAS, RRAS2, RREB1, RRN3, RSF1,
RTN1, RTN4, RUSC2, RYR2, S100A12, SAMD14, SCAMP4, SCG2, SCGN, SCN2A, SCN3A, SCRT1, SDC3, SDR42E1, SEMA3B, SEPTIN5, SFN, SGIP1, SH3GL2, SHANK1, SHC3, SLC12A5, SLC16A6, SLC22A17, SLC2A10,
SLC2A12, SLC2A13, SLC2A6, SLC2A8, SLC39A12, SLC45A1, SLC4A3, SLC6A1, SLC6A17, SLMAP, SMARCA1, SMARCA2, SMARCA4, SMCHD1, SMG1, SMPD3, SNAP25, SNAP91, SND1, SNPH, SOBP, SOCS4, SOCS7, SORCS1, SORCS2,
SORCS3, SP8, SP9, SPARCL1, SPAST, SPATA21, SPEG, SPHKAP, SPO11, SPOCK1, SPOP, SPOPL, SPSB1, SPSB4, SPTBN4, SRF, SRMS, SST, SSTR1, STK31, STMN2, STMN4, STX10, STX6, STX8,
STXBP1, STXBP6, SULT6B1, SYN1, SYN2, SYN3, SYNE1, SYNGAP1, SYNPR, SYNRG, SYT1, SYT2, TANC2, TBCK, TDRD1, TDRD15, TDRD5, TDRD6, TDRD7, TECR, TESC, TGOLN2, THOC6, THRA, TIMM50,
TMEFF1, TMEFF2, TMEM132E, TMEM179, TMEM59L, TMX3, TNK1, TNK2, TNNC1, TNNC2, TNNT2, TNNT3, TPM1, TPM2, TPM3, TPM4, TRAF7, TRIM16L, TRIM23, TRIM32, TRIM71, TRIM9, TRIP13, TRRAP, TTC9B,
TTN, TUB, TUBA1A, TUBB2B, TUBB4A, TUSC3, TXN2, TXNIP, UBLCP1, UNC13A, UNC13B, UNC5C, USO1, USP32, USP9X, VAMP2, VIM, VLDLR, VPS41, VSNL1, WDR86, WSCD2, YWHAB, YWHAE, YWHAG,
YWHAH, YWHAQ, YWHAZ, YY1, YY2, ZBBX, ZBTB47, ZIC1, ZIC4, ZIK1, ZMYM6, ZNF134, ZNF256, ZNF281, ZNF521, ZNF536, ZNF615, ZNF853
